Organism: Homo sapiens
Source: Harmonizome dataset GeneRIF Biological Term Annotations
Set type: biological term
Association: gene-biological term associations from literature-supported statements describing functions of genes
Measurement: association by literature curation

Genes (931):
FOXO3, TLR4, PRKCD, SOX9, PDIA3, NQO1, CDK4, CD3D, IHH, MEN1, GALNT17, TSGA10, DBH, MAPT, TP63, EPCAM, CNTNAP2, PRM2, PGR, CCL7, MIR569, TAF4, GSTP1, SLC1A3, ACE,
PINK1, KRTCAP2, CTCF, EMD, SLC6A4, VHL, PLAG1, PKN1, TAF4B, PAX3, PLSCR1, KLRD1, LIN28A, TNFRSF10C, MAPRE1, GNAS, TNFRSF8, EPS8, MMP1, FLG, RHOC, STAT3, PPARG, BCR, WT1,
MEFV, ADIPOQ, CREB1, IKZF2, CNTNAP4, MALRD1, MAGEA4, PIR, NUMBL, VCAM1, NTM, HLA-B, F5, GPD1L, CACNA1D, SYN3, PSENEN, TUBB3, SETD2, CRTC3, KRAS, DEPTOR, AKR1C3, KLF6, DNTT,
AKT2, NCSTN, CENPI, P2RY14, SCYL1, PDYN, PAX6, TYK2, NKX2-1, RECK, S100A4, WNT7A, STK11, AFF2, PEBP1, CLEC9A, ALK, ITGAL, IBSP, PPARA, DIO2, PBX1, CDH1, CST3, MSH2,
ATR, ALPI, CBFB, TRIM37, NCR1, TRPC3, MIR223, BCL3, APC2, SLC29A1, ADM, LHCGR, UCHL1, FCN1, ZNF148, CASP3, MC3R, AR, POU4F3, CD63, TEK, MYCN, ABCC6, HHIP, BIRC2,
MAT1A, DKK1, AQP1, NNAT, GATA3, BMI1, CFH, KLRC2, TNFAIP3, STAT6, SKP2, AKT1, GAPDHS, HMCN1, KLRF1, ISCU, CDKN1B, MIR199B, ARHGEF7, ARL2BP, TNNI3, AICDA, F2RL1, SNW1, MUL1,
HSPA5, MIR26A1, CTLA4, SYT2, PPARGC1A, FLT4, GBX2, SIGLEC5, NKX2-5, SOD1, AIF1, TINCR, SPATA22, NSD2, PIP, IL9, MDM2, NCOA2, EMSY, SCML2, NUP153, TET1, DYSF, USF2, RNF213,
DSG2, KIR3DL2, RBFOX1, HERPUD1, DKK3, CXCR6, SH3GLB1, PRNP, CRTC2, NES, CD3G, TNFRSF10B, CXCL8, MND1, CCR6, ERN1, PAXIP1, FASN, TGM2, WDR48, ITGB3, WDR20, HLA-DPB1, PDGFRA, ACR,
RAC1, NME1, F2R, LAT, SUMO2, PYCARD, AIPL1, MIR222, DOCK8, NF2, IL17A, TSHR, LILRB1, HOXD13, JAK3, GSK3B, DCP2, H2AX, UBR5, MUC5B, TIMP2, STAU1, ADAMTS13, TCF7L2, PDCD1,
NANOG, GLC1C, PRKCB, MCAM, PKN2, ETS1, PRF1, BRD7, OPA1, DROSHA, AKT3, CDK9, IL19, MGMT, KIR2DS1, NR3C1, BRF2, MAPK9, PGC, WNK1, MMP28, CDH2, KLRK1, NBAS, GPR34,
SEM1, NOS3, HAMP, PTPRO, TRA, FMOD, MIR194-1, ST7, SFN, GPC3, PTCH1, LGR5, RAG1, MYEOV, KMT2A, IL13, TNF, LDHB, TP53INP1, IL21, SBDS, UXT, ABCB1, NOTCH3, SQSTM1,
PAF1, ATXN7, LRRK2, EGLN3, KCNJ10, FOLH1, SERPINE1, AQP4, FIGLA, SYVN1, MIR210, GLUL, BID, TSHB, OPRK1, RPS6KA4, LAG3, CFTR, PF4, ESR1, HPS3, RIGI, TCIM, FERMT2, MCOLN2,
GUCY1A1, SMAD1, FCGR3A, KCNJ5, JAK2, USP12, FOXP3, BDNF, HOPX, CCND2, HLA-G, TGFBR2, BCL11A, PTK7, RHOG, IFNG, PTMA, ESR2, ATP1A2, IL2RA, ERP29, CXCL12, NEWENTRY, ESRRA, FOXC2,
ETV6, IFIT1, SERPINA3, CCL3, GATA4, CD44, APOL1, MIR487A, FOLR1, FMR1, PSEN1, YAP1, E2F3, SDHA, TRAF2, MTHFR, FN1, ODC1, FIP1L1, HLA-DRB4, CDCA5, TERF2, RUNX2, PSIP1, PAGR1,
SCN9A, MIR15A, PRRT2, TOP2A, THRA, ARID1B, ABL1, CRTC1, EPHA1, UNC119, CAV1, PTPN11, KHSRP, IL4, XCR1, HFE, INHA, CUL4A, KLRC1, COL8A2, PLA2G2A, VCX3A, ATP2B3, ATXN1, HRAS,
NEFM, IL22, VCP, PBRM1, MYC, VDR, DOK1, RAP1A, BRAF, NFIX, CTNNB1, TNFRSF1B, MPO, LRIG1, CXCL10, NOG, CYP19A1, PPME1, TRIM28, CDK8, KIR2DL4, CD14, FGF10, TNFSF8, ERBB2,
GOPC, LMO2, MUTYH, RYR1, JAG1, IRF1, CHEK2, BCL2, NF1, NSDHL, PDE4A, IL1B, HIF1A, ACTN1, EWSR1, ABCB4, SERPINA9, TAF5L, CD27, PTPN22, PDCD1LG2, TAL1, BAP1, EPB41L3, VEGFA,
CD4, SMAD4, PIK3C3, VAMP7, WNT11, ALOX5, RASSF1, TNFSF13, TSC1, NSD3, EHMT2, FLT3, PARP1, HNF1A, TP53, CD9, CTNNBIP1, PTEN, EIF2S1, MICB, TRAF3, F2, TCF4, MME, CCR4,
DNMT3B, DLC1, JUP, TFDP1, CD34, CCND1, SUMO3, ENTPD1, CBL, SPOP, MYD88, BCL9L, ITGA1, CXCR4, CCR5, FGF19, PROM1, CD28, NUDT16, KIF24, TSLP, ATM, CCP110, PITX1, IL27,
FGF2, ELAVL4, ZBTB14, CXCR5, CFHR1, NUCLEOLIN, CCR10, GDF2, AHR, CX3CL1, PDGFRB, TAF15, PRKDC, ITGB2, SEPTIN2, LILRB2, BCL6, PRMT1, MC1R, DDB1, MUCL1, CSPG4, AGR2, PNN, ADORA2A,
SERPINB3, MIR143, TRIM32, PPP2R2B, CLCN2, NUP107, MYH11, SPI1, RUNX1, CDK6, SLC34A1, NEGR1, CD40, PTGS2, CCNT1, ZNF423, IL15, CHD1, ATP1A1, MLH1, SLAMF1, IDO1, DNMT3A, TP53BP1, EXOC1,
TGFB1, FOXM1, ELAVL1, RUNX3, RAB11A, THPO, NTRK1, SNX10, GREM1, NR2C2, AMOT, CCR8, ELAC2, MEIS2, KIR3DL1, COQ2, SPN, CD1D, CPE, TMSB15A, FUS, POU5F1, PDGFB, NOS1, NFE2L2,
TLR9, ALG2, ICOS, SLC30A8, CCL1, APC, YBX1, ENG, IGH, CTSW, PDE4D, CXCL16, LEF1, LMNA, MLKL, CD70, ICAM1, PRDX1, SAMHD1, GJC1, IFNA2, CDKN2A, AMER1, SMN1, RTN4R,
TERF1, HINT1, CTSH, CNKSR1, AIRE, GJD2, PIN1, MUC6, LATS1, TRD, CFHR3, CCR7, KRT15, SEC24B, CRKL, SUZ12, TACC1, SPINK1, NCAM1, PIK3CA, MDM4, NEDD8, NFIB, EFNA5, INHBA,
SUMO1, DSP, UPK3A, CD248, SNAI1, RRBP1, ALKBH2, CRP, NRP1, FABP3, KCNH2, RALA, CHEK1, LRIG2, DMC1, KRT7, PRDX4, ASCL2, IDH1, COL7A1, TCF7, MUC2, DDX1, TFE3, KEAP1,
PMP22, ACVRL1, RORC, RASGRP4, IFITM1, BRF1, CALD1, FGFR1, PRMT5, GRIN2B, KLRB1, CENPK, GNRHR, ASXL1, MYB, UTS2, PAX5, EGFR, PRR5, FOXA1, TWIST2, FGFR4, CXCR3, SOX4, ARHGAP36,
THBD, CHST10, IL6, GFAP, FOXP1, KLF4, ATXN2, MIR221, CD160, RET, CSF2, FEV, ZBTB32, TNFRSF14, HJV, APOE, BARD1, KLF2, CD3E, MAML2, IRF4, RPS6KA5, CD52, SOX2, PIK3R1,
CIITA, CENPH, GNAQ, HSD11B2, IFNA1, PTPRC, GHRH, B3GAT1, PRKCI, PPARD, SUPT4H1, PNPLA3, IGF1R, PATL1, CENPF, SPDEF, TOR1A, RUVBL1, CLSPN, CLEC2B, IL32, E2F1, NOS1AP, PCAT1, MRTFA,
MMP14, CCNDBP1, CX3CR1, CAMP, DLK1, XPO1, MIR16-1, IGF1, TF, PTGDR, MIR21, MIR192, KNL1, NLRP3, FUZ, SUPT5H, KLRG1, MCL1, AHRR, RAD51AP1, FAS, NOTCH2, HNRNPF, TMPRSS2, MXI1,
KCNRG, PDPK1, ZFP36, PAG1, VSIG4, STRN, TIAM1, IL7R, CHFR, KIT, S1PR1, TCL1A, ABCG2, CCL2, RAB5A, ITGAV, H3C2, THRB, AURKB, MET, DSTN, TET2, LRP6, TP73, TNFRSF9,
CR2, JMJD6, TNFSF13B, ASCL1, BMP4, NR1I2, MIR320D1, TRB, TUSC2, ZDHHC17, SNCA, TACC3, API5, SEC63, MYOD1, CDH13, DCLK1, MBD2, IL6R, GFRA3, CEBPE, MEST, AIM2, ZAP70, DMD,
SMO, DIAPH1, MYH7B, ZMIZ1, MMP27, MIR493, U2AF1, CYBB, ECI2, CD74, NOTCH1, DBT, CD207, IGFALS, ESRP1, EML4, RAF1, MECOM, SHH, PKP1, CTAG1B, MCRS1, NRG1, MTSS1, MYH9,
VCL, COL1A2, IL12A, BRCA2, SMARCB1, MIR146B, FANCI, POLE, APP, ST6GALNAC2, ERG, GOLGA3, DNMT1, CADM1, NCOR1, BRD4, IL10, CFL1, CD55, NCR2, KCNQ1, NPHP1, VANGL2, BSG, NFU1,
PTTG1, RELA, DGCR8, DRD2, CORO2A, PLAUR, STAT1, ASH1L, CHRNA7, PAX8, XBP1, TBP, PIK3CD, WDR1, BRCA1, HOXA@, PPP2R2A, EZH2, LRP1, HLA-DRB1, PDE3B, SOCS3, MUC1, PDE4B, CCR9,
CUL4B, EPHA2, TLR5, RELB, PLD1, MTOR, GRK5, KCNQ4, ROS1, FANCD2, CEBPA, TERT, MIR30A, MIR215, RANBP2, ADAM17, ANPEP, RNF17, CXCR1, TAF12, MIRLET7A1, PRDM1, PMS2, FBN1, VAV2,
THY1, AVPR1A, CARD14, ANGPT1, BMPR1A, TET3, PDE1B, RHOBTB1, RNF8, IL16, CSF3R, PLAC1, IRAK4, FGFR3, JAZF1, ENPP1, KIR2DL3, TTR, IL2, RELN, HSP90B1, RASGRF1, CD274, TRPA1, CCNB1,
DCX, NRAS, NFKB1, ATAD2, SMARCA4, GKN1, LNX1, KRT16, ARID1A, TARDBP, JUN, NCOR2, IL3RA, GATA2, CD38, TUSC3, SDHB, HP, NONO, LOXL2, GAST, SELE, LPXN, LMX1B, OLFM4,
IDH2, KLF5, PALB2, MICA, TLR2, MOG

Set: subset
